Gene list: inhibitory synapse
Species: Homo sapiens
Database: Harmonizome dataset COMPARTMENTS Curated Protein Localization Evidence Scores
Description: A synapse in which an action potential in the presynaptic cell reduces the probability of an action potential occurring in the postsynaptic cell. (Gene Ontology, GO_0060077)
Set type: cellular component
Association: protein-cellular component associations by integrating evidence from manual literature curation
Measurement: association by literature curation

Genes (9):
NLGN2, IGSF9B, CEP112, SLC32A1, GABRG2, GLRA1, IQSEC3, MAF1, GPHN
